Organism: Homo sapiens
Source: GeneSigDB
Tissue: Stem Cell
Study organism: Human
Platform: Agilent_HumanGenome
Source paper: PMID 19840643, Table21

Genes (45):
- ACKR2 (atypical chemokine receptor 2)
- ALDH1A3 (aldehyde dehydrogenase 1 family member A3)
- ANXA3 (annexin A3)
- B3GNT5 (UDP-GlcNAc:betaGal beta-1,3-N-acetylglucosaminyltransferase 5)
- BCL2A1 (BCL2 related protein A1)
- BNC2 (basonuclin zinc finger protein 2)
- CFI (complement factor I)
- CLMP (CXADR like cell adhesion molecule)
- COLEC12 (collectin subfamily member 12)
- CSGALNACT1 (chondroitin sulfate N-acetylgalactosaminyltransferase 1)
- CXCL14 (C-X-C motif chemokine ligand 14)
- EPHA4 (EPH receptor A4)
- FLRT3 (fibronectin leucine rich transmembrane protein 3)
- HAPLN1 (hyaluronan and proteoglycan link protein 1)
- HS3ST1 (heparan sulfate-glucosamine 3-sulfotransferase 1)
- ITGA6 (integrin subunit alpha 6)
- ITGB8 (integrin subunit beta 8)
- KCNK1 (potassium two pore domain channel subfamily K member 1)
- KRTAP1-1 (keratin associated protein 1-1)
- LRATD1 (LRAT domain containing 1)
- LRRTM2 (leucine rich repeat transmembrane neuronal 2)
- MCTP2 (multiple C2 and transmembrane domain containing 2)
- MKX (mohawk homeobox)
- MME (membrane metalloendopeptidase)
- MMP3 (matrix metallopeptidase 3)
- NDC80 (NDC80 kinetochore complex component)
- NEK2 (NIMA related kinase 2)
- NFE2L3 (NFE2 like bZIP transcription factor 3)
- NUDT10 (nudix hydrolase 10)
- PDPN (podoplanin)
- PTGER2 (prostaglandin E receptor 2)
- PTGIS (prostaglandin I2 synthase)
- RHOU (ras homolog family member U)
- SFRP1 (secreted frizzled related protein 1)
- SHISA3 (shisa family member 3)
- SLC14A1 (solute carrier family 14 member 1 (Kidd blood group))
- SPAG16 (sperm associated antigen 16)
- SPON1 (spondin 1)
- SYNPO2L (synaptopodin 2 like)
- TMSB15A (thymosin beta 15A)
- TNFRSF19 (TNF receptor superfamily member 19)
- TRPA1 (transient receptor potential cation channel subfamily A member 1)
- WNT16 (Wnt family member 16)
- WNT2 (Wnt family member 2)
- ZFHX4 (zinc finger homeobox 4)

Signature: StemCell_Nakamura09_50genes
TABLE 2. Down-regulated (decreased expression of 2.0 fold or more) Genes in SHED (stem cells from human exfoliated deciduous teeth)
